# decreased length of vagus nerve

Organism: Xenopus laevis
Source: Xenbase phenotype annotations

Decreased length or shortening of the vagus nerve.

Genes whose perturbation gives this phenotype (2):
- mapt.L (microtubule associated protein tau L homeolog): morpholino injection PMID:25656701
- mapt.S (microtubule associated protein tau S homeolog): morpholino injection PMID:25656701

Identifier: XPO:0103565
Synonyms: short vagus nerve
